Organism: Homo sapiens
Source: miEAA, miRWalk Diseases mature

microRNAs (5):
- hsa-let-7b-5p
- hsa-miR-145-5p
- hsa-miR-21-5p
- hsa-miR-26a-5p
- hsa-miR-34a-5p

microRNA set: Encephalitis
